Organism: Mus musculus
Source: Gene Ontology annotations
Aspect: biological process
Evidence codes: ISO sequence orthology

Genes annotated directly (1):
- Il17a (interleukin 17A): acts upstream of or within, ISO

GO term: positive regulation of interleukin-16 production
Any process that activates or increases the frequency, rate, or extent of interleukin-16 production.
Identifier: GO:0032739
Synonyms: positive regulation of IL-16 production; up regulation of interleukin-16 production; up-regulation of interleukin-16 production; upregulation of interleukin-16 production
Parent terms: is a positive regulation of cytokine production; is a regulation of interleukin-16 production
Regulates: positively regulates interleukin-16 production
